Organism: Homo sapiens
Source: Harmonizome dataset NURSA Protein Complexes
Set type: protein complex
Association: protein-protein complex associations by identification of protein in complex recovered using IP-MS
Measurement: protein complex by immuno-precipitation followed by mass spectrometry

Genes (144):
- ANXA1 (annexin A1)
- PCBP1 (poly(rC) binding protein 1)
- PLOD3 (procollagen-lysine,2-oxoglutarate 5-dioxygenase 3)
- HSP90AB1 (heat shock protein 90 alpha family class B member 1)
- SHROOM3 (shroom family member 3)
- PKM (pyruvate kinase M1/2)
- ACTC1 (actin alpha cardiac muscle 1)
- SEC16A (SEC16 homolog A, endoplasmic reticulum export factor)
- ALDOA (aldolase, fructose-bisphosphate A)
- CCT5 (chaperonin containing TCP1 subunit 5)
- CGAS (cyclic GMP-AMP synthase)
- EEF1A2 (eukaryotic translation elongation factor 1 alpha 2)
- CLASP1 (cytoplasmic linker associated protein 1)
- CSE1L (chromosome segregation 1 like)
- MARS1 (methionyl-tRNA synthetase 1)
- HSPA1A (heat shock protein family A (Hsp70) member 1A)
- PATL1 (PAT1 homolog 1, processing body mRNA decay factor)
- LDHB (lactate dehydrogenase B)
- WRNIP1 (WRN helicase interacting protein 1)
- CNOT10 (CCR4-NOT transcription complex subunit 10)
- EIF4A3 (eukaryotic translation initiation factor 4A3)
- SKIC3 (SKI3 subunit of superkiller complex)
- TUBA4A (tubulin alpha 4a)
- RUVBL2 (RuvB like AAA ATPase 2)
- HNRNPK (heterogeneous nuclear ribonucleoprotein K)
- TUBB2A (tubulin beta 2A class IIa)
- GALNT5 (polypeptide N-acetylgalactosaminyltransferase 5)
- TUBA1B (tubulin alpha 1b)
- HSPA8 (heat shock protein family A (Hsp70) member 8)
- KLC3 (kinesin light chain 3)
- NUDC (nuclear distribution C, dynein complex regulator)
- CCT3 (chaperonin containing TCP1 subunit 3)
- HSPA2 (heat shock protein family A (Hsp70) member 2)
- PRPH (peripherin)
- MTHFD1 (methylenetetrahydrofolate dehydrogenase, cyclohydrolase and formyltetrahydrofolate synthetase 1)
- LARS1 (leucyl-tRNA synthetase 1)
- LDHA (lactate dehydrogenase A)
- CLASP2 (cytoplasmic linker associated protein 2)
- HSPA1L (heat shock protein family A (Hsp70) member 1 like)
- HSCB (HscB mitochondrial iron-sulfur cluster cochaperone)
- ENO3 (enolase 3)
- RPLP0 (ribosomal protein lateral stalk subunit P0)
- TUBA3E (tubulin alpha 3e)
- KIF11 (kinesin family member 11)
- RFC4 (replication factor C subunit 4)
- HPS6 (HPS6 biogenesis of lysosomal organelles complex 2 subunit 3)
- SCYL2 (SCY1 like pseudokinase 2)
- TUBB (tubulin beta class I)
- MAP7 (microtubule associated protein 7)
- HPS3 (HPS3 biogenesis of lysosomal organelles complex 2 subunit 1)
- CCT8 (chaperonin containing TCP1 subunit 8)
- BRD1 (bromodomain containing 1)
- BLM (BLM RecQ like helicase)
- TUBA1C (tubulin alpha 1c)
- TRIP11 (thyroid hormone receptor interactor 11)
- HSPB1 (heat shock protein family B (small) member 1)
- HSPA1B (heat shock protein family A (Hsp70) member 1B)
- ANXA2 (annexin A2)
- HNRNPU (heterogeneous nuclear ribonucleoprotein U)
- TKT (transketolase)
- PFKP (phosphofructokinase, platelet)
- RRN3 (RNA polymerase I transcription factor RRN3)
- ATF7IP (activating transcription factor 7 interacting protein)
- CEP170 (centrosomal protein 170)
- AHNAK (AHNAK nucleoprotein)
- EIF4G1 (eukaryotic translation initiation factor 4 gamma 1)
- LDLRAP1 (low density lipoprotein receptor adaptor protein 1)
- IQGAP1 (IQ motif containing GTPase activating protein 1)
- CCT7 (chaperonin containing TCP1 subunit 7)
- FLACC1 (flagellum associated containing coiled-coil domains 1)
- STK4 (serine/threonine kinase 4)
- MAGED2 (MAGE family member D2)
- GAPDH (glyceraldehyde-3-phosphate dehydrogenase)
- NEFM (neurofilament medium chain)
- EEF1G (eukaryotic translation elongation factor 1 gamma)
- PCBP2 (poly(rC) binding protein 2)
- OTUD4 (OTU deubiquitinase 4)
- DDX3Y (DEAD-box helicase 3 Y-linked)
- NSUN2 (NOP2/Sun RNA methyltransferase 2)
- CKAP5 (cytoskeleton associated protein 5)
- PUM1 (pumilio RNA binding family member 1)
- YWHAE (tyrosine 3-monooxygenase/tryptophan 5-monooxygenase activation protein epsilon)
- RPS27A (ribosomal protein S27a)
- PDXDC1 (pyridoxal dependent decarboxylase domain containing 1)
- FOCAD (focadhesin)
- EEF2 (eukaryotic translation elongation factor 2)
- CCT4 (chaperonin containing TCP1 subunit 4)
- DDIT4 (DNA damage inducible transcript 4)
- DCD (dermcidin)
- XPO1 (exportin 1)
- POLDIP3 (DNA polymerase delta interacting protein 3)
- CNOT9 (CCR4-NOT transcription complex subunit 9)
- VIM (vimentin)
- YWHAB (tyrosine 3-monooxygenase/tryptophan 5-monooxygenase activation protein beta)
- ARHGEF2 (Rho/Rac guanine nucleotide exchange factor 2)
- CLINT1 (clathrin interactor 1)
- TLR5 (toll like receptor 5)
- COLGALT1 (collagen beta(1-O)galactosyltransferase 1)
- IGFBP3 (insulin like growth factor binding protein 3)
- TANC1 (tetratricopeptide repeat, ankyrin repeat and coiled-coil containing 1)
- EPRS1 (glutamyl-prolyl-tRNA synthetase 1)
- HSP90B1 (heat shock protein 90 beta family member 1)
- CNOT2 (CCR4-NOT transcription complex subunit 2)
- HPS5 (HPS5 biogenesis of lysosomal organelles complex 2 subunit 2)
- ENO1 (enolase 1)
- RRM2 (ribonucleotide reductase regulatory subunit M2)
- KIF14 (kinesin family member 14)
- DSG1 (desmoglein 1)
- CNOT1 (CCR4-NOT transcription complex subunit 1)
- DIAPH3 (diaphanous related formin 3)
- PHGDH (phosphoglycerate dehydrogenase)
- TRIP13 (thyroid hormone receptor interactor 13)
- HSP90AA1 (heat shock protein 90 alpha family class A member 1)
- FHL3 (four and a half LIM domains 3)
- UBQLN4 (ubiquilin 4)
- RABGAP1 (RAB GTPase activating protein 1)
- EEF1A1 (eukaryotic translation elongation factor 1 alpha 1)
- RAD50 (RAD50 double strand break repair protein)
- PSME3 (proteasome activator subunit 3)
- SH3PXD2A (SH3 and PX domains 2A)
- CCT2 (chaperonin containing TCP1 subunit 2)
- TUBB3 (tubulin beta 3 class III)
- HSPA6 (heat shock protein family A (Hsp70) member 6)
- HSPD1 (heat shock protein family D (Hsp60) member 1)
- PHKA2 (phosphorylase kinase regulatory subunit alpha 2)
- TRIM21 (tripartite motif containing 21)
- TUBB6 (tubulin beta 6 class V)
- UBAP2L (ubiquitin associated protein 2 like)
- CNOT11 (CCR4-NOT transcription complex subunit 11)
- DDX5 (DEAD-box helicase 5)
- CNOT7 (CCR4-NOT transcription complex subunit 7)
- TUBB4B (tubulin beta 4B class IVb)
- CNOT12 (CCR4-NOT transcription complex subunit 12)
- COX4I1 (cytochrome c oxidase subunit 4I1)
- DNM2 (dynamin 2)
- JUP (junction plakoglobin)
- CCT6A (chaperonin containing TCP1 subunit 6A)
- CAD (carbamoyl-phosphate synthetase 2, aspartate transcarbamylase, and dihydroorotase)
- ACTB (actin beta)
- IARS1 (isoleucyl-tRNA synthetase 1)
- HSPA5 (heat shock protein family A (Hsp70) member 5)
- PLOD1 (procollagen-lysine,2-oxoglutarate 5-dioxygenase 1)
- MB21D2 (Mab-21 domain containing 2)
- TOP2A (DNA topoisomerase II alpha)

Set: BL2250 (HPS5)
